Relations of Homo sapiens PPM1G in curated interaction databases, through Pathway Commons

PPM1G interacts with ABCE1 (BioGRID) [PMID 25659154]; AHCYL1 (BioGRID) [PMID 22939629, 26344197]; AHSA1 (BioGRID) [PMID 22504172]; APEH (BioGRID) [PMID 22863883]; ARCN1 (BioGRID) [PMID 35271311]; ARHGAP25 (BioGRID) [PMID 32203420]; ARHGAP36 (IntAct/BioGRID) [PMID 32203420]; ARHGEF39 (BioGRID) [PMID 32203420]; ARK2N (BioGRID) [PMID 24981860]; ARL4D (BioGRID) [PMID 35844135]; ARMC5 (BioGRID) [PMID 35687106]; AURKA (BioGRID) [PMID 32989298]; BAP1 (IntAct/BioGRID) [PMID 19615732, 35446349]; BARD1 (BioGRID) [PMID 22990118]; BASP1 (BioGRID) [PMID 35831314]; BCAR1 (IntAct) [PMID 28007913]; BMX (IntAct/BioGRID) [PMID 31980649]; BRD4 (BioGRID) [PMID 32416067, 35987950]; BTRC (BioGRID) [PMID 25900982]; CAND1 (BioGRID) [PMID 22863883]; CARS1 (BioGRID) [PMID 22863883]; CAV1 (IntAct/BioGRID) [PMID 31980649]; CAVIN1 (BioGRID) [PMID 35831314]; CBX3 (BioGRID) [PMID 34079125]; CCNF (BioGRID) [PMID 36114006].
PPM1G interacts with CD274 (BioGRID) [PMID 32941674]; CDC25A (IntAct/BioGRID) [PMID 28330616]; CDC27 (BioGRID) [PMID 35831314]; CDK7 (IntAct) [PMID 29568061]; CDK8 (IntAct/BioGRID) [PMID 29568061]; CENPA (BioGRID) [PMID 34079125]; CERKL (IntAct/BioGRID) [PMID 28514442, 33961781]; CFTR (IntAct) [PMID 36012204]; CHEK2 (IntAct/BioGRID) [PMID 23178491, 34591612]; CLEC16A (BioGRID) [PMID 36538041]; COIL (IntAct) [PMID 19435804]; COPA (IntAct/BioGRID) [PMID 27880917, 35271311]; COPB1 (BioGRID) [PMID 35271311]; COPB2 (IntAct/BioGRID) [PMID 27880917, 35271311]; COPE (IntAct/BioGRID) [PMID 27880917, 35271311]; COPG1 (BioGRID) [PMID 35271311]; COPG2 (BioGRID) [PMID 35271311]; COPS2 (BioGRID) [PMID 35831314]; COPZ1 (BioGRID) [PMID 35271311]; CPA6 (IntAct/BioGRID) [PMID 28514442, 33961781]; CSNK2A2 (BioGRID) [PMID 35271311]; CT45A5 (BioGRID) [PMID 33961781]; CUL3 (BioGRID) [PMID 35563538]; DACH1 (BioGRID) [PMID 35271311]; DAP3 (BioGRID) [PMID 35271311].
PPM1G interacts with DIRAS3 (BioGRID) [PMID 34079125]; DLD (IntAct/BioGRID) [PMID 29128334]; DNAJA1 (BioGRID) [PMID 35831314]; DNAJB6 (BioGRID) [PMID 33957083]; DNAJC1 (BioGRID) [PMID 33957083]; DNAJC15 (BioGRID) [PMID 33957083]; DNAJC17 (BioGRID) [PMID 33957083]; DNAJC19 (BioGRID) [PMID 33957083]; DNAJC25 (BioGRID) [PMID 33957083]; DNAJC8 (BioGRID) [PMID 33957083]; DNAJC9 (BioGRID) [PMID 33957083]; DNTTIP1 (BioGRID) [PMID 35271311]; DYRK1A (BioGRID) [PMID 31024071]; E2F4 (BioGRID) [PMID 35253629]; ECT2 (BioGRID) [PMID 22990118]; EFTUD2 (BioGRID) [PMID 28515276, 35271311]; EGLN3 (BioGRID) [PMID 26972000]; EIF3A (BioGRID) [PMID 35831314]; EIF3C (BioGRID) [PMID 35831314]; EIF3I (BioGRID) [PMID 35831314]; EP300 (BioGRID) [PMID 33742100]; EWSR1 (BioGRID) [PMID 24999758]; FAF1 (BioGRID) [PMID 22863883]; FAS (BioGRID) [PMID 34917906]; FBXL17 (BioGRID) [PMID 27234298].
PPM1G interacts with FBXO38 (IntAct/BioGRID) [PMID 21988832]; FOXK1 (BioGRID) [PMID 35271311]; FOXK2 (BioGRID) [PMID 35271311]; FZR1 (BioGRID) [PMID 33306668]; GARS1 (BioGRID) [PMID 22863883]; GJA1 (BioGRID) [PMID 35391932]; GMPS (IntAct/BioGRID) [PMID 27880917]; GON4L (BioGRID) [PMID 24981860]; GRIA3 (HPRD) [PMID 14663150]; GRWD1 (IntAct/BioGRID) [PMID 28330616]; GSPT1 (BioGRID) [PMID 35271311]; H1-0 (BioGRID) [PMID 35831314]; H2AB2 (BioGRID) [PMID 33961781]; H2AB3 (BioGRID) [PMID 33961781]; H2AC11 (BioGRID) [PMID 33961781]; H2AC12 (IntAct/BioGRID) [PMID 28330616]; H2AC13 (BioGRID) [PMID 33961781]; H2AC15 (BioGRID) [PMID 33961781]; H2AC16 (BioGRID) [PMID 33961781]; H2AC17 (BioGRID) [PMID 33961781]; H2AC18 (BioGRID) [PMID 33961781, 35271311]; H2AC19 (BioGRID) [PMID 33961781, 35271311]; H2AC20 (IntAct/BioGRID) [PMID 28330616, 33961781]; H2AC21 (IntAct/BioGRID) [PMID 28330616, 35271311]; H2AC4 (IntAct/BioGRID) [PMID 27248496, 28330616, 33961781, 35271311].
PPM1G interacts with H2AC8 (IntAct/BioGRID) [PMID 27248496, 28330616, 33961781, 35271311]; H2AJ (BioGRID) [PMID 33961781]; H2AX (IntAct/BioGRID) [PMID 18406329, 24981860, 28514442, 33961781, 35271311]; H2AZ1 (BioGRID) [PMID 33961781]; H2BC1 (IntAct/BioGRID) [PMID 26186194, 28514442, 33961781]; H2BC10 (IntAct/BioGRID) [PMID 25281560, 33961781, 34079125]; H2BC11 (IntAct/BioGRID) [PMID 24981860, 28330616]; H2BC12 (IntAct/BioGRID) [PMID 28330616]; H2BC13 (BioGRID) [PMID 35271311]; H2BC21 (BioGRID) [PMID 35271311]; H2BC26 (BioGRID) [PMID 33961781, 35271311]; H2BC3 (IntAct/BioGRID) [PMID 27880917]; H2BC4 (IntAct/BioGRID) [PMID 25281560, 33961781, 34079125]; H2BC5 (IntAct/BioGRID) [PMID 27880917, 35271311]; H2BC6 (IntAct/BioGRID) [PMID 25281560, 33961781, 34079125]; H2BC7 (IntAct/BioGRID) [PMID 25281560, 33961781, 34079125]; H2BC8 (IntAct/BioGRID) [PMID 25281560, 33961781, 34079125]; H3-3A (BioGRID) [PMID 36089195]; H3-3B (BioGRID) [PMID 36089195]; H3-4 (BioGRID) [PMID 23281010]; H3C1 (IntAct/BioGRID) [PMID 29568061]; H3C10 (IntAct/BioGRID) [PMID 29568061]; H3C11 (IntAct/BioGRID) [PMID 29568061]; H3C12 (IntAct/BioGRID) [PMID 29568061]; H3C2 (IntAct/BioGRID) [PMID 29568061].
PPM1G interacts with H3C3 (IntAct/BioGRID) [PMID 29568061]; H3C4 (IntAct/BioGRID) [PMID 29568061]; H3C6 (IntAct/BioGRID) [PMID 29568061]; H3C7 (IntAct/BioGRID) [PMID 29568061]; H3C8 (IntAct/BioGRID) [PMID 29568061]; H4C1 (BioGRID) [PMID 22863883]; H4C11 (BioGRID) [PMID 22863883]; H4C12 (BioGRID) [PMID 22863883]; H4C13 (BioGRID) [PMID 22863883]; H4C14 (BioGRID) [PMID 22863883]; H4C15 (BioGRID) [PMID 22863883]; H4C16 (BioGRID) [PMID 22863883]; H4C2 (BioGRID) [PMID 22863883]; H4C3 (BioGRID) [PMID 22863883]; H4C4 (BioGRID) [PMID 22863883]; H4C5 (BioGRID) [PMID 22863883]; H4C6 (BioGRID) [PMID 22863883]; H4C8 (BioGRID) [PMID 22863883]; H4C9 (BioGRID) [PMID 22863883]; HADHA (IntAct/BioGRID) [PMID 28330616, 35831314]; HADHB (BioGRID) [PMID 35831314]; HEXIM1 (BioGRID) [PMID 26324325]; HIF1AN (IntAct/BioGRID) [PMID 26972000]; HIRIP3 (BioGRID) [PMID 22863883]; HMG20A (BioGRID) [PMID 24981860].
PPM1G interacts with HSPA4 (BioGRID) [PMID 22863883]; HSPA8 (BioGRID) [PMID 32687490]; HSPH1 (BioGRID) [PMID 22863883]; HTR2C (IntAct/BioGRID) [PMID 28330616]; IFI16 (IntAct/BioGRID) [PMID 25665578]; ILKAP (IntAct/BioGRID) [PMID 28330616]; IPO7 (BioGRID) [PMID 26344197]; IPO8 (BioGRID) [PMID 26344197]; IRF5 (IntAct/BioGRID) [PMID 21903422]; ITGA9 (IntAct/BioGRID) [PMID 28330616]; JMJD6 (BioGRID) [PMID 22863883]; JUN (IntAct) [PMID 25609649]; KCNK3 (IntAct) [PMID 36012204]; KCTD10 (BioGRID) [PMID 31280863]; KPNA2 (BioGRID) [PMID 35271311]; KPNA6 (BioGRID) [PMID 24981860]; KPNB1 (IntAct/BioGRID) [PMID 28330616, 35271311, 35831314]; KYNU (BioGRID) [PMID 22939629]; LARP7 (IntAct/BioGRID) [PMID 26725010, 28330616, 29845934]; LINC01588 (BioGRID) [PMID 33961781]; LMBR1L (BioGRID) [PMID 31073040]; LMNA (BioGRID) [PMID 22412018]; LRIF1 (IntAct/BioGRID) [PMID 26496610]; LRPAP1 (IntAct/HPRD) [PMID 16169070]; MACROH2A2 (IntAct/BioGRID) [PMID 28514442, 33961781].
PPM1G interacts with MAFB (BioGRID) [PMID 31822558]; MAGEF1 (BioGRID) [PMID 29225034]; MAP1B (BioGRID) [PMID 35831314]; MAP1S (IntAct/BioGRID) [PMID 28330616]; MAPK11 (BioGRID) [PMID 26344197]; MAPK14 (BioGRID) [PMID 26344197]; MAPT (IntAct) [PMID 26269332]; MARK3 (BioGRID) [PMID 29089450]; MED4 (BioGRID) [PMID 26344197]; MEPCE (BioGRID) [PMID 29845934]; MIER1 (BioGRID) [PMID 24981860]; MRPS7 (BioGRID) [PMID 35271311]; MSL1 (BioGRID) [PMID 19650074]; MTNR1B (IntAct/BioGRID/HPRD) [PMID 17215244, 26514267]; MYC (BioGRID) [PMID 36424410]; MYO9B (BioGRID) [PMID 35271311]; NAP1L1 (BioGRID) [PMID 24981860]; NAP1L4 (BioGRID) [PMID 24981860]; NCBP1 (BioGRID) [PMID 22863883]; NEPRO (BioGRID) [PMID 26472760]; NIFK (BioGRID) [PMID 34079125]; NOP56 (BioGRID) [PMID 34079125]; NPM1 (BioGRID) [PMID 23402259]; NSUN2 (IntAct/BioGRID) [PMID 28330616]; NTRK1 (BioGRID) [PMID 25921289].
PPM1G interacts with NUDCD1 (BioGRID) [PMID 35271311]; NUP50 (BioGRID) [PMID 34079125]; OAS3 (IntAct/BioGRID) [PMID 21903422]; OPTN (BioGRID) [PMID 31723608]; OTUB1 (IntAct) [PMID 26752685]; P2RY6 (IntAct/BioGRID) [PMID 30833792]; PAIP1 (BioGRID) [PMID 26344197]; PARP1 (IntAct/BioGRID) [PMID 27880917, 34079125, 35013556]; PAWR (BioGRID) [PMID 22863883]; PFDN4 (BioGRID) [PMID 26344197]; PHF14 (BioGRID) [PMID 24981860]; PIH1D1 (BioGRID) [PMID 28515276]; PKN1 (BioGRID) [PMID 26344197]; PLD1 (BioGRID) [PMID 35007762]; PLEKHA4 (BioGRID) [PMID 31091453]; POLR1E (BioGRID) [PMID 34079125]; POLR1G (BioGRID) [PMID 34079125]; POP1 (BioGRID) [PMID 24778252]; PPAN (IntAct/BioGRID) [PMID 28514442, 33961781]; PRKN (BioGRID) [PMID 35256949, 35987950]; PRPF8 (BioGRID) [PMID 28515276]; PSMA1 (BioGRID) [PMID 22939629]; PSMC4 (IntAct/BioGRID) [PMID 28330616]; PSMD2 (IntAct/BioGRID) [PMID 28330616]; PTEN (BioGRID) [PMID 28675297].
PPM1G interacts with PTK7 (BioGRID) [PMID 26344197]; PTPN4 (BioGRID) [PMID 28675297]; PUF60 (BioGRID) [PMID 22863883]; PUS1 (IntAct/BioGRID) [PMID 27880917]; PYHIN1 (IntAct/BioGRID) [PMID 25665578, 28077445]; RAB27A (IntAct/BioGRID) [PMID 30833792]; RARA (BioGRID) [PMID 23402259]; RBM4 (IntAct/BioGRID) [PMID 26496610]; RBM45 (IntAct/BioGRID) [PMID 26496610]; RCC1 (IntAct/BioGRID) [PMID 27880917]; RECQL4 (BioGRID) [PMID 29229926, 34921745]; RHOA (IntAct/BioGRID) [PMID 31980649]; RHOF (BioGRID) [PMID 31871319]; RICTOR (BioGRID) [PMID 35973513]; RN7SK (BioGRID) [PMID 26324325]; RNASEL (IntAct/BioGRID) [PMID 32707033]; RNF113A (BioGRID) [PMID 35819319]; RO60 (BioGRID) [PMID 22863883]; RPL31 (BioGRID) [PMID 34079125]; RPL36AL (BioGRID) [PMID 33961781]; RPN2 (BioGRID) [PMID 36168628]; RPS24 (BioGRID) [PMID 34079125]; RPS3A (IntAct/DIP) [PMID 17572683]; RPS6KA1 (IntAct/BioGRID) [PMID 21900206]; RPS6KB2 (BioGRID) [PMID 25324306].
PPM1G interacts with RSBN1L (BioGRID) [PMID 35271311]; S100P (BioGRID) [PMID 22939629]; SAR1B (BioGRID) [PMID 35271311]; SARS1 (BioGRID) [PMID 26344197]; SBDS (BioGRID) [PMID 35271311]; SBF2 (BioGRID) [PMID 25659891]; SBK1 (BioGRID) [PMID 26344197]; SELENOH (BioGRID) [PMID 35271311]; SGPL1 (BioGRID) [PMID 35271311]; SHMT2 (IntAct/BioGRID) [PMID 27880917]; SIRT7 (BioGRID) [PMID 22586326]; SIX5 (BioGRID) [PMID 33961781]; SLC15A3 (IntAct/BioGRID) [PMID 30833792]; SLX4 (IntAct) [PMID 19596235]; SNRNP70 (IntAct/DIP) [PMID 17572683]; SNRPA (IntAct/DIP) [PMID 17572683]; SNX12 (BioGRID) [PMID 22939629]; SNX3 (BioGRID) [PMID 22939629]; SOCS2 (BioGRID) [PMID 28883622]; SP110 (IntAct/BioGRID) [PMID 24981860]; SPHK1 (IntAct/BioGRID) [PMID 25216046, 26186194]; SPR (BioGRID) [PMID 22939629]; SRP14 (BioGRID) [PMID 33961781, 35271311]; SRP9 (BioGRID) [PMID 35271311]; SRPK1 (BioGRID) [PMID 26344197].
PPM1G interacts with SRPK2 (BioGRID) [PMID 26344197]; SRRM2 (BioGRID) [PMID 24981860, 35831314]; SRXN1 (BioGRID) [PMID 22939629]; STAM (BioGRID) [PMID 22939629]; STAT6 (BioGRID) [PMID 22939629]; STMN1 (BioGRID) [PMID 26344197]; STMN2 (BioGRID) [PMID 22939629]; SULT1A1 (BioGRID) [PMID 22939629]; SUPT16H (BioGRID) [PMID 24981860]; SYT2 (BioGRID) [PMID 33961781]; TAF1 (BIND) [PMID 12808131]; TAL1 (IntAct/BioGRID) [PMID 35140242]; TCEANC2 (IntAct/BioGRID) [PMID 28514442]; TCOF1 (BioGRID) [PMID 35831314]; TERF1 (IntAct/BioGRID) [PMID 21044950]; TERF2 (IntAct/BioGRID) [PMID 21044950]; TERF2IP (IntAct/BioGRID) [PMID 21044950, 34079125]; TFAM (IntAct/BioGRID) [PMID 28330616, 35271311]; TFEB (IntAct/BioGRID) [PMID 26496610]; THOP1 (BioGRID) [PMID 22939629]; THRAP3 (BioGRID) [PMID 35831314]; TIPARP (BioGRID) [PMID 35439318]; TLE3 (BioGRID) [PMID 22939629]; TNS2 (IntAct/BioGRID) [PMID 27880917]; TP53 (IntAct) [PMID 22653443].
PPM1G interacts with TP53BP1 (IntAct/BioGRID) [PMID 29656893]; TPD52L2 (BioGRID) [PMID 26344197]; TPX2 (BioGRID) [PMID 35271311]; TRAF6 (IntAct) [PMID 17353931]; TRIM28 (BioGRID) [PMID 35271311]; TRIM56 (BioGRID) [PMID 35271311]; TRIM67 (BioGRID) [PMID 36215168]; TRMT10C (BioGRID) [PMID 35831314]; TTC1 (BioGRID) [PMID 22863883]; TTC9C (BioGRID) [PMID 22939629]; TULP3 (BioGRID) [PMID 33187986]; U2SURP (BioGRID) [PMID 35271311]; UBE2C (BioGRID) [PMID 22939629]; UBE2M (BioGRID) [PMID 28581483]; UBE2O (BioGRID) [PMID 36273042]; UGP2 (BioGRID) [PMID 22863883]; USP36 (IntAct/BioGRID) [PMID 19615732]; USP49 (IntAct/BioGRID) [PMID 19615732]; USP7 (IntAct/BioGRID) [PMID 19615732, 22361354, 27880917, 30367141, 30804394, 35271311]; UTP4 (BioGRID) [PMID 34079125]; VIRMA (BioGRID) [PMID 29507755]; VMP1 (IntAct/BioGRID) [PMID 30833792]; VPS29 (BioGRID) [PMID 22863883]; VPS52 (IntAct/BioGRID) [PMID 28330616]; WASHC2A (BioGRID) [PMID 35831314].
PPM1G interacts with WBP11 (BioGRID) [PMID 35831314]; WDR12 (BioGRID) [PMID 35271311]; WNK3 (BioGRID) [PMID 35271311]; WWP2 (BioGRID) [PMID 25071155]; XPO7 (BioGRID) [PMID 22863883]; XRCC5 (IntAct/BioGRID) [PMID 28330616, 35271311]; XRCC6 (IntAct/BioGRID) [PMID 28330616, 30585729, 35271311]; YBX1 (IntAct/DIP) [PMID 17572683]; YEATS4 (IntAct/BioGRID) [PMID 26496610]; ZEB1 (BioGRID) [PMID 34462429]; ZNF223 (IntAct/BioGRID) [PMID 28514442]; ZNF263 (IntAct/BioGRID) [PMID 28514442]; ZNF330 (BioGRID) [PMID 34079125]; ZRANB1 (BioGRID) [PMID 35944360].
PPM1G is in a complex with ACIN1 (CORUM) [PMID 12226669]; ALYREF (CORUM) [PMID 12226669]; AQR (CORUM) [PMID 12226669]; BCAS2 (CORUM) [PMID 12226669]; BUD13 (CORUM) [PMID 12226669]; BUD31 (CORUM) [PMID 12226669]; CACTIN (CORUM) [PMID 12226669]; CD2BP2 (CORUM) [PMID 12226669]; CDC40 (CORUM) [PMID 12226669]; CDC5L (CORUM) [PMID 12226669]; CDK12 (CORUM) [PMID 12226669]; CFAP20 (CORUM) [PMID 12226669]; CIRBP (CORUM) [PMID 12226669]; CPSF6 (CORUM) [PMID 12226669]; CRNKL1 (CORUM) [PMID 12226669]; CTNNBL1 (CORUM) [PMID 12226669]; CWC15 (CORUM) [PMID 12226669]; CWC22 (CORUM) [PMID 12226669]; DDX17 (CORUM) [PMID 12226669]; DDX23 (CORUM) [PMID 12226669]; DDX39B (CORUM) [PMID 12226669]; DDX3X (CORUM) [PMID 12226669]; DDX41 (CORUM) [PMID 12226669]; DDX46 (CORUM) [PMID 12226669]; DDX5 (CORUM) [PMID 12226669].
PPM1G is in a complex with DHX15 (CORUM) [PMID 12226669]; DHX16 (CORUM) [PMID 12226669]; DHX38 (CORUM) [PMID 12226669]; DHX8 (CORUM) [PMID 12226669]; DHX9 (CORUM) [PMID 12226669]; DNAJC8 (CORUM) [PMID 12226669]; EFTUD2 (CORUM) [PMID 12226669]; EIF4A3 (CORUM) [PMID 12226669]; ESS2 (CORUM) [PMID 12226669]; HTATSF1 (CORUM) [PMID 12226669]; IGF2BP3 (CORUM) [PMID 12226669]; IK (CORUM) [PMID 12226669]; ISY1 (CORUM) [PMID 12226669]; LSM2 (CORUM) [PMID 12226669]; LSM3 (CORUM) [PMID 12226669]; LSM4 (CORUM) [PMID 12226669]; LSM6 (CORUM) [PMID 12226669]; LSM7 (CORUM) [PMID 12226669]; LUC7L3 (CORUM) [PMID 12226669]; MAGOH (CORUM) [PMID 12226669]; MFAP1 (CORUM) [PMID 12226669]; MOV10 (CORUM) [PMID 12226669]; MTREX (CORUM) [PMID 12226669]; NCBP1 (CORUM) [PMID 12226669]; NCBP2 (CORUM) [PMID 12226669].
PPM1G is in a complex with NUDT21 (CORUM) [PMID 12226669]; PABPC1 (CORUM) [PMID 12226669]; PAXBP1 (CORUM) [PMID 12226669]; PLRG1 (CORUM) [PMID 12226669]; PPIE (CORUM) [PMID 12226669]; PPIH (CORUM) [PMID 12226669]; PPIL1 (CORUM) [PMID 12226669]; PPIL2 (CORUM) [PMID 12226669]; PPIL3 (CORUM) [PMID 12226669]; PPWD1 (CORUM) [PMID 12226669]; PRP4K (CORUM) [PMID 12226669]; PRPF18 (CORUM) [PMID 12226669]; PRPF19 (CORUM) [PMID 12226669]; PRPF3 (CORUM) [PMID 12226669]; PRPF31 (CORUM) [PMID 12226669]; PRPF4 (CORUM) [PMID 12226669]; PRPF40A (CORUM) [PMID 12226669]; PRPF6 (CORUM) [PMID 12226669]; PRPF8 (CORUM) [PMID 12226669]; PUF60 (CORUM) [PMID 12226669]; RBM15 (CORUM) [PMID 12226669]; RBM17 (CORUM) [PMID 12226669]; RBM22 (CORUM) [PMID 12226669]; RBM25 (CORUM) [PMID 12226669]; RBM39 (CORUM) [PMID 12226669].
PPM1G is in a complex with RBM8A (CORUM) [PMID 12226669]; RNPS1 (CORUM) [PMID 12226669]; SART1 (CORUM) [PMID 12226669]; SF1 (CORUM) [PMID 12226669]; SF3A1 (CORUM) [PMID 12226669]; SF3A2 (CORUM) [PMID 12226669]; SF3A3 (CORUM) [PMID 12226669]; SF3B1 (CORUM) [PMID 12226669]; SF3B2 (CORUM) [PMID 12226669]; SF3B3 (CORUM) [PMID 12226669]; SF3B4 (CORUM) [PMID 12226669]; SF3B6 (CORUM) [PMID 12226669]; SLU7 (CORUM) [PMID 12226669]; SMNDC1 (CORUM) [PMID 12226669]; SMU1 (CORUM) [PMID 12226669]; SNRNP200 (CORUM) [PMID 12226669]; SNRNP27 (CORUM) [PMID 12226669]; SNRNP40 (CORUM) [PMID 12226669]; SNRNP70 (CORUM) [PMID 12226669]; SNRPA (CORUM) [PMID 12226669]; SNRPA1 (CORUM) [PMID 12226669]; SNRPB (CORUM) [PMID 12226669]; SNRPB2 (CORUM) [PMID 12226669]; SNRPC (CORUM) [PMID 12226669]; SNRPD1 (CORUM) [PMID 12226669].
PPM1G is in a complex with SNRPD2 (CORUM) [PMID 12226669]; SNRPD3 (CORUM) [PMID 12226669]; SNRPE (CORUM) [PMID 12226669]; SNRPF (CORUM) [PMID 12226669]; SNRPG (CORUM) [PMID 12226669]; SNU13 (CORUM) [PMID 12226669]; SNW1 (CORUM) [PMID 12226669]; SPEN (CORUM) [PMID 12226669]; SRRM1 (CORUM) [PMID 12226669]; SRRM2 (CORUM) [PMID 12226669]; SRRT (CORUM) [PMID 12226669]; SRSF1 (CORUM) [PMID 12226669]; SRSF11 (CORUM) [PMID 12226669]; SRSF2 (CORUM) [PMID 12226669]; SRSF3 (CORUM) [PMID 12226669]; SRSF4 (CORUM) [PMID 12226669]; SRSF5 (CORUM) [PMID 12226669]; SRSF6 (CORUM) [PMID 12226669]; SRSF7 (CORUM) [PMID 12226669]; SRSF9 (CORUM) [PMID 12226669]; SYF2 (CORUM) [PMID 12226669]; TCERG1 (CORUM) [PMID 12226669]; TFIP11 (CORUM) [PMID 12226669]; THOC1 (CORUM) [PMID 12226669]; THOC2 (CORUM) [PMID 12226669].
PPM1G is in a complex with THOC3 (CORUM) [PMID 12226669]; THOC5 (CORUM) [PMID 12226669]; THOC6 (CORUM) [PMID 12226669]; THOC7 (CORUM) [PMID 12226669]; TRA2B (CORUM) [PMID 12226669]; TRIR (CORUM) [PMID 12226669]; TXNL4A (CORUM) [PMID 12226669]; U2AF1 (CORUM) [PMID 12226669]; U2AF2 (CORUM) [PMID 12226669]; U2SURP (CORUM) [PMID 12226669]; USP39 (CORUM) [PMID 12226669]; VIRMA (CORUM) [PMID 12226669]; WBP11 (CORUM) [PMID 12226669]; WTAP (CORUM) [PMID 12226669]; XAB2 (CORUM) [PMID 12226669]; ZNF207 (CORUM) [PMID 12226669].